BL5999 (FOXM1)
Homo sapiens, Harmonizome dataset NURSA Protein Complexes

Set type: protein complex
Association: protein-protein complex associations by identification of protein in complex recovered using IP-MS
Measurement: protein complex by immuno-precipitation followed by mass spectrometry

Genes (201):
EIF4G3, RBBP7, DHX15, HLTF, HSP90AA1, H4C16, RFC1, SPTBN1, MIDEAS, FGA, LIN54, SF3B2, RPS3, MYBL2, MATR3, PCMTD2, SNRNP200, DCD, SAFB, RARS1, RIF1, CLTC, TOP2A, GATAD2B, LAS1L,
TUBG1, LIN9, KARS1, RPS27A, PCNA, HSPA1A, ACAP2, DLAT, EIF4G1, ARID2, LMNA, CPSF6, SIMC1, CHD4, APLP2, MTCL1, H2BC10, HSPA1B, NCOA6, MAGED2, RBM25, TP53BP1, ALYREF, PHGDH, CUL2,
RBM15, U2AF1, RAB1A, VIM, SMARCA4, TPR, TRIM33, DIDO1, MARS1, PARP1, MDC1, ZBTB40, CSTA, H2BC13, RUVBL1, ELOB, NOS1AP, EIF4A3, TUBB4B, MKI67, PCMT1, TRAF6, ILF3, TUBB6, GAPDH,
NAT10, TOP2B, PTBP1, RPLP0, TRIM28, MTHFS, NEK1, HNRNPA1, PCBP1, EIF4A2, GTF2I, AIMP1, TUBB3, ASAP2, HRNR, SMARCC2, PLEKHF1, HSP90B1, USP7, SEPTIN5, DYNLL2, EEF1A1, HSPA5, HSPA6, DDX46,
LIMCH1, AMY1B, RUVBL2, RBBP4, MTA2, MT1E, RPL9, TUBA1C, HDAC1, SP1, SMARCA5, DDX21, TUBA1B, HNRNPF, HNRNPM, HDAC2, HNRNPH2, DDB1, TCOF1, PCBP2, SPTAN1, RERE, GTF3C2, ZBTB3, SEPTIN9,
HARS1, SSRP1, EFTUD2, LARS1, HNRNPC, SHROOM3, FBXO38, TRA2A, RFC4, RFC2, BLTP3B, ACTL6A, SRGAP2, CCAR2, HSPB1, PDHX, FIP1L1, HSPA1L, TRIM25, S100A7, RFC3, RPL8, DSP, TRIM26, NUMA1,
NPM1, PKP3, PRKDC, HSPA9, SYNE1, FOXM1, MYH10, TRIM21, PABPC1, HNRNPA3, AHNAK, ZNF609, INTS1, RPL37A, TRPS1, SRP14, HCFC1, DDX5, SEPTIN2, H2AC8, HSPA8, ELOC, EEF1D, TUBB2A, MYO18B,
XRCC6, PDHB, PUF60, IQCN, CFAP410, HSP90AB1, SNRPD2, C4A, TARDBP, ACTB, DDX17, TUBA3E, FLNA, SLIT1, U2AF2, SMC3, PPP2CA, HNRNPU, TUBB, SNRPA, CLTCL1, GATAD2A, HNRNPK, WDR5, HOMEZ,
TOP1
